Organism: Mus musculus
Source: miEAA, miRTarBase mature

microRNAs (4):
- mmu-miR-1199-5p
- mmu-miR-181a-5p
- mmu-miR-301b-3p
- mmu-miR-574-5p

microRNA set: Ppp1cb
